Set: Yaba-like disease virus 50L protein (gene: 50L)
Species: Homo sapiens
Database: Enrichr library Virus-Host PPI P-HIPSTer 2020
Set type: human proteins that interact, or are predicted to interact, with a virus or viral protein
Resource: http://phipster.org/

Genes (10):
- CSNK2A1 (casein kinase 2 alpha 1)
- BRCA1 (BRCA1 DNA repair associated)
- ATM (ATM serine/threonine kinase)
- ELAVL1 (ELAV like RNA binding protein 1)
- GRB2 (growth factor receptor bound protein 2)
- CTNNB1 (catenin beta 1)
- SRC (SRC proto-oncogene, non-receptor tyrosine kinase)
- STAT1 (signal transducer and activator of transcription 1)
- STAT3 (signal transducer and activator of transcription 3)
- PCNA (proliferating cell nuclear antigen)
